# Birt-Hogg-Dube syndrome

Organism: Xenopus tropicalis
Source: Alliance of Genome Resources disease annotations
Evidence codes: IEA electronic annotation

A skin disease that is characterized by hair follicle hamartomas, kidney tumors, and spontaneous pneumothorax, has material basis in heterozygous mutation in the gene encoding folliculin (FLCN) on chromosome 17p11.

Associated genes (2):
- flcn (folliculin): implicated via orthology, IEA based on BHD (Dme), FLCN (Hsa), Flcn (Mmu), flcn (Dre), flcn-1 (Cel)
- prdm10 (PR domain containing 10): implicated via orthology, IEA based on PRDM10 (Hsa)

Identifier: DOID:0050676
Synonyms: BHD; Birt-Hogg-Dubé syndrome; fibrofolliculomas with trichodiscomas and acrochordons; Hornstein-Birt-Hogg-Dubé syndrome; Hornstein-Knickenberg syndrome; renal cystadenocarcinoma and nodular dermatofibrosis
Parent terms: is a autosomal dominant disease; is a skin disease; is a Hereditary Neoplastic Syndromes
